Organism: Homo sapiens
Source: Rat Genome Database disease ontology annotations
Further genes annotated only to more specific terms: 5945
Evidence codes: ISS sequence or structural similarity

Genes annotated directly (1):
- SLC10A7 (solute carrier family 10 member 7): ISS from MouseDO

Disease: syndrome
A disease characterized by a group of signs and symptoms that occur together and characterize a particular abnormality.
Identifier: DOID:225
Synonyms: symptom cluster; symptom clusters; syndromes
Parent terms: is a disease
Child terms with annotated genes: restless legs syndrome (18); Stevens-Johnson syndrome (47); xeroderma pigmentosum (13); Asperger syndrome (5); mulibrey nanism (3); Frasier syndrome (1); Usher syndrome (41); Gitelman syndrome (10); Brugada syndrome (48); Sertoli cell-only syndrome (4); yellow nail syndrome (1); Donohue syndrome (1); Carney complex (2); Alstrom syndrome (3); Netherton syndrome (3); Weill-Marchesani syndrome (7); Barth syndrome (3); Liddle syndrome (4); Gamstorp-Wohlfart syndrome (1); visceral heterotaxy (56); Walker-Warburg syndrome (22); orofacial cleft (283); Seckel syndrome (13); Senior-Loken syndrome (11); asphyxiating thoracic dystrophy (46); triple-A syndrome (1); Aicardi-Goutieres syndrome (13); Allan-Herndon-Dudley syndrome (1); oculocutaneous albinism (63); Rh deficiency syndrome (1); arterial tortuosity syndrome (5); Arts syndrome (2); Baller-Gerold syndrome (2); Bart-Pumphrey syndrome (1); Beare-Stevenson cutis gyrata syndrome (1); fetal alcohol syndrome (2); Birk-Barel syndrome (2); Bjornstad syndrome (1); Borjeson-Forssman-Lehmann syndrome (1); Bowen-Conradi syndrome (1); brachydactyly-syndactyly syndrome (1); branchiooculofacial syndrome (2); Brown-Vialetto-Van Laere syndrome (4); electroclinical syndrome (446); infancy electroclinical syndrome (103); ornithine translocase deficiency (1); deafness-dystonia-optic neuronopathy syndrome (2); ARC syndrome (3); Armfield syndrome (1); hydrolethalus syndrome (2); Ogden syndrome (1); proximal symphalangism (2); persistent Mullerian duct syndrome (2); short QT syndrome (10); multiple synostoses syndrome (4); cerebral creatine deficiency syndrome (6); Kahrizi syndrome (1); temtamy preaxial brachydactyly syndrome (1); urofacial syndrome (2); CHARGE syndrome (13)
